uterine gland
Mus musculus, Alliance of Genome Resources curated wild-type expression

Identifier: EMAPA:29919
Parent terms: part of endometrium
Aspect: anatomical structure

Genes expressed here (21):
- Ncoa4 (nuclear receptor coactivator 4): (TS28, immunohistochemistry) PMID:20354146
- Vangl2 (VANGL planar cell polarity 2): (TS28, immunohistochemistry) PMID:19363157
- Epcam (epithelial cell adhesion molecule): (TS28, immunohistochemistry) PMID:23209569
- Mmp7 (matrix metallopeptidase 7): (TS28, RNA in situ) PMID:7579699
- Foxa2 (forkhead box A2): (TS28, immunohistochemistry) PMID:15567715
- Wnt7a (WNT family member 7A): (TS28, RNA in situ) PMID:26721931
- Lamc1 (laminin, gamma 1): (TS28, RNA in situ) PMID:8286607
- Msx1 (msh homeobox 1): (TS28, RNA in situ) PMID:1353971
- Atp6v0a4 (ATPase, H+ transporting, lysosomal V0 subunit A4): (TS28, knock-in reporter) PMID:27368196
- Clu (clusterin): (TS28, RNA in situ) PMID:8354695
- Flcn (folliculin): (TS28, knock-in reporter) PMID:19843504
- Lhfpl2 (lipoma HMGIC fusion partner-like 2): (TS28, RNA in situ) PMID:26964900
- Wnt4 (WNT family member 4): (TS28, RNA in situ) PMID:26721931
- Ceacam1 (CEA cell adhesion molecule 1): (TS28, immunohistochemistry) PMID:8896983
- Il6st (interleukin 6 signal transducer): (TS28, RNA in situ) PMID:8843390
- Ndrg2 (N-myc downstream regulated gene 2): (TS28, immunohistochemistry) PMID:16520977
- Krt8 (keratin 8): (TS28, immunohistochemistry) PMID:21385577
- Lifr (LIF receptor alpha): (TS28, RNA in situ) PMID:8843390
- Nid1 (nidogen 1): (TS28, RNA in situ) PMID:8286607
- Lif (leukemia inhibitory factor): (TS28, RNA in situ) PMID:8843390
- Adipoq (adiponectin, C1Q and collagen domain containing): (TS28, immunohistochemistry) PMID:18330590
